Episodic Ataxia
Homo sapiens, DisGeNET, curated associations

UMLS: C1720189
Class: Disease or Syndrome

Associated genes (4):
- KCNA1 (potassium voltage-gated channel subfamily A member 1): score 0.50; GENOMICS_ENGLAND; 1 papers
- SLC1A3 (solute carrier family 1 member 3): score 0.44; GENOMICS_ENGLAND; 0 papers
- CACNB4 (calcium voltage-gated channel auxiliary subunit beta 4): score 0.41; GENOMICS_ENGLAND; 1 papers
- UBR4 (ubiquitin protein ligase E3 component n-recognin 4): score 0.32; GENOMICS_ENGLAND; 1 papers
